childhood absence epilepsy
Homo sapiens, Rat Genome Database disease ontology annotations

A childhood electroclinical syndrome that is characterized by brief and frequent absence seizures in children with age of onset between four and ten years.

Identifier: DOID:1825
Synonyms: akinetic petit mal; atonic absence seizure; atypical absence epilepsy; childhood absence epilepsies; minor epilepsies; Minor Epilepsy
Parent terms: is a childhood electroclinical syndrome
Child terms with annotated genes: Childhood Absence Epilepsy 6 (1); Childhood Absence Epilepsy 5 (1); Childhood Absence Epilepsy 1 (1); Childhood Absence Epilepsy 2 (1); Idiopathic Generalized Epilepsy 13 (1)
Evidence codes: EXP inferred from experiment; IAGP association of genotype and phenotype; ISO sequence orthology

Genes annotated directly (20):
- CACNA1A (calcium voltage-gated channel subunit alpha1 A): EXP from CTD PMID:17196942; ISO PMID:17196942
- CACNA1H (calcium voltage-gated channel subunit alpha1 H): EXP from CTD; IAGP PMID:12891677; IAGP from ClinVar PMID:25741868; 1 more
- CACNA2D2 (calcium voltage-gated channel auxiliary subunit alpha2delta 2): EXP from CTD PMID:14660671
- CACNG2 (calcium voltage-gated channel auxiliary subunit gamma 2): ISO PMID:18556211
- CACNG3 (calcium voltage-gated channel auxiliary subunit gamma 3): IAGP PMID:11904235
- EFHC1 (EF-hand domain containing 1): EXP from CTD
- GABRA1 (gamma-aminobutyric acid type A receptor subunit alpha1): IAGP from ClinVar; IAGP from ClinVar PMID:16199547; IAGP from ClinVar PMID:21703448; 3 more
- GABRA6 (gamma-aminobutyric acid type A receptor subunit alpha6): IAGP from ClinVar PMID:28492532
- GABRB3 (gamma-aminobutyric acid type A receptor subunit beta3): EXP from CTD PMID:18514161; IAGP PMID:16835263
- GABRG2 (gamma-aminobutyric acid type A receptor subunit gamma2): IAGP PMID:12117362
- GLUD1 (glutamate dehydrogenase 1): ISO PMID:10975907
- GRIK1 (glutamate ionotropic receptor kainate type subunit 1): IAGP PMID:9259378
- HCN1 (hyperpolarization activated cyclic nucleotide gated potassium channel 1): ISO PMID:15182313
- HTR7 (5-hydroxytryptamine receptor 7): ISO PMID:15050708
- JRK (Jrk helix-turn-helix protein): EXP from CTD PMID:11463517
- KCNK9 (potassium two pore domain channel subfamily K member 9): EXP from CTD PMID:15781965
- LGI4 (leucine rich repeat LGI family member 4): IAGP PMID:14505228
- MMP9 (matrix metallopeptidase 9): ISO PMID:20303372
- SCN1B (sodium voltage-gated channel beta subunit 1): IAGP from ClinVar PMID:25741868
- SLC2A1 (solute carrier family 2 member 1): onset, IAGP PMID:26537434
